GO term: peptidyl-histidine dioxygenase activity
Species: Gallus gallus
Database: Gene Ontology annotations
Description: Catalysis of the reaction: L-histidyl-[protein] + 2-oxoglutarate + O2 = (3S)-3-hydroxy-L-histidyl-[protein] + succinate + CO2.
Identifier: GO:0036139
Synonyms: protein-L-histidine (3S)-3-hydroxylase
Parent terms: is a 2-oxoglutarate-dependent dioxygenase activity; is a catalytic activity, acting on a protein
Aspect: molecular function
Evidence codes: IBA biological aspect of ancestor; IEA electronic annotation; ISS sequence or structural similarity

Genes annotated directly (3):
- HIF1AN (hypoxia inducible factor 1 alpha subunit inhibitor): enables, IBA; IEA
- MINA (MYC induced nuclear antigen): enables, IEA
- RIOX1 (ribosomal oxygenase 1): enables, IEA; ISS
